# hormone-mediated signaling pathway

Organism: Arabidopsis thaliana
Source: Gene Ontology annotations
Aspect: biological process
Further genes annotated only to more specific terms: 512
Evidence codes: IBA biological aspect of ancestor; IEA electronic annotation; IEP expression pattern; IMP mutant phenotype

The series of molecular signals mediated by the detection of a hormone.

Genes annotated directly (7):
- AT3G24860 (Homeodomain-like superfamily protein): acts upstream of or within, IEP PMID:29420810
- CDKB2;1 (cyclin-dependent kinase B2;1): acts upstream of or within, IEP PMID:18223038; IMP PMID:18223038
- CDKB2;2 (cyclin-dependent kinase B2;2): acts upstream of or within, IEP PMID:18223038; IMP PMID:18223038
- CUL4 (cullin4): acts upstream of or within, IMP PMID:18223036
- MYB29 (myb domain protein 29): acts upstream of or within, IMP PMID:28167700
- PRL1 (pleiotropic regulatory locus 1): acts upstream of or within, IMP PMID:18223036
- SUP (C2H2 and C2HC zinc fingers superfamily protein): acts upstream of or within, IMP PMID:20980362

Genes annotated directly: involved in, IBA (26):
LBD31 LBD14 BAM1 BRL1 LBD20 AT1G35710 LBD33 AT1G34110 BRI1 AT3G47580 BRL2 AT1G33600 BAM2 LBD16 ASL15 LBD29 RCD1 LBD19 JLO BRL3 AT4G08850 BAM3 EFR AT4G39270 LBD18
SRO1

Genes annotated directly: involved in, IEA (4):
CPL1, CPL2, PYL4, PYL6

Identifier: GO:0009755
Synonyms: hormone mediated signalling
Parent terms: is a signal transduction; part of cellular response to hormone stimulus
Child terms with annotated genes: auxin-activated signaling pathway (101); cytokinin-activated signaling pathway (70); abscisic acid-activated signaling pathway (119); jasmonic acid mediated signaling pathway (93); ethylene-activated signaling pathway (72); gibberellin mediated signaling pathway (49); steroid hormone receptor signaling pathway (82)
